Organism: Bos taurus
Source: Gene Ontology annotations
Aspect: biological process
Evidence codes: IEA electronic annotation

Genes annotated directly (2):
- CA12 (carbonic anhydrase 12): involved in, IEA
- KCNQ1 (potassium voltage-gated channel subfamily Q member 1): involved in, IEA

Further genes annotated to more specific terms (4):
A0AAA9TJD5 CKB SLC12A5 WNK4

GO term: chloride ion homeostasis
Any process involved in the maintenance of an internal steady state of chloride ions within an organism or cell.
Identifier: GO:0055064
Parent terms: is a monoatomic anion homeostasis; is a inorganic ion homeostasis
Child terms with annotated genes: intracellular chloride ion homeostasis (5)
